GO term: apolipoprotein A-I receptor activity
Species: Rattus norvegicus
Database: Gene Ontology annotations
Description: Combining with an apolipoprotein A-I receptor ligand and transmitting the signal from one side of the membrane to the other to initiate a change in cell activity.
Identifier: GO:0034188
Parent terms: is a transmembrane signaling receptor activity; is a apolipoprotein receptor activity
Aspect: molecular function
Evidence codes: IBA biological aspect of ancestor; IEA electronic annotation; ISO sequence orthology; ISS sequence or structural similarity

Genes annotated directly (2):
- Abca1 (ATP binding cassette subfamily A member 1): enables, IEA; ISO
- Abca7 (ATP binding cassette subfamily A member 7): enables, ISS; IBA; IEA; ISO
